# metaphase/anaphase transition of cell cycle

Organism: Homo sapiens
Source: Gene Ontology annotations
Aspect: biological process
Evidence codes: IEA electronic annotation; ISS sequence or structural similarity

The cell cycle process in which a cell progresses from metaphase to anaphase as part of the cell cycle.

Genes annotated directly (1):
- CDC20 (cell division cycle 20): involved in, ISS; IEA

Further genes annotated to more specific terms (6):
- ANAPC2 (anaphase promoting complex subunit 2)
- CDC23 (cell division cycle 23)
- PLK1 (polo like kinase 1)
- TACC3 (transforming acidic coiled-coil containing protein 3)
- CDC27 (cell division cycle 27)
- ANAPC1 (anaphase promoting complex subunit 1)

Identifier: GO:0044784
Parent terms: is a regulation of sister chromatid segregation; is a cell cycle phase transition
Child terms with annotated genes: metaphase/anaphase transition of mitotic cell cycle (6); metaphase/anaphase transition of meiotic cell cycle (1)
